Organism: Homo sapiens
Source: DGIdb

Targets (7):
- ADA (adenosine deaminase): NCI
- BCL2 (BCL2 apoptosis regulator): NCI
- CD5 (CD5 molecule): NCI
- LPL (lipoprotein lipase): NCI
- MAPK14 (mitogen-activated protein kinase 14): NCI
- SERPINE1 (serpin family E member 1): NCI
- STAT3 (signal transducer and activator of transcription 3): NCI

Compound: RECOMBINANT INTERLEUKIN
